phosphatidylinositol-4,5-bisphosphate phospholipase C activity
Arabidopsis thaliana, Gene Ontology annotations

Catalysis of the reaction: a 1,2-diacyl-sn-glycero-3-phospho-(1D-myo-inositol-4,5-bisphosphate) + H2O = 1D-myo-inositol 1,4,5-trisphosphate + a 1,2-diacyl-sn-glycerol + H+.

Identifier: GO:0004435
Synonyms: 1-phosphatidylinositol-4,5-bisphosphate phosphodiesterase activity; phosphatidylinositol-4,5-bisphosphate phospholipase C-type activity
Parent terms: is a C-type glycerophospholipase activity
Aspect: molecular function
Evidence codes: IBA biological aspect of ancestor; IEA electronic annotation; IMP mutant phenotype

Genes annotated directly (1):
- PLC9 (phosphatidylinositol-speciwc phospholipase C9): enables, IMP PMID:22007900; IEA; IBA

Genes annotated directly: enables, IEA; IBA (7):
PLC5, PLC8, AT3G55940, PLC4, AT2G40116, PLC2, PLC1
